# Naive T(Th0) cell, Liver

Organism: Mus musculus
Source: CellMarker 2.0
Tissue: Liver
Condition: normal

Marker genes (5):
- Ccr7 (C-C motif chemokine receptor 7): experiment (PMID 34242700)
- Lef2: experiment (PMID 34242700)
- Tcf7 (transcription factor 7, T cell specific): experiment (PMID 34242700)
- Sell (selectin, lymphocyte): experiment (PMID 34242700)
- Il7r (interleukin 7 receptor): experiment (PMID 34242700)

Cell Ontology: CL:0000898
Papers: T cells and monocyte-derived myeloid cells mediate immunotherapy-related hepatitis in a mouse model. Journal of hepatology 2021 (PMID 34242700)
